# BIOCARTA_CACAM_PATHWAY

Organism: Rattus norvegicus
Source: MSigDB C2, Enrichment Map gene sets
Note: members projected from human orthologs

Genes (6):
- Camk4 (calcium/calmodulin-dependent protein kinase IV)
- Camkk2 (calcium/calmodulin-dependent protein kinase kinase 2)
- Creb1 (cAMP responsive element binding protein 1)
- Camk1g (calcium/calmodulin-dependent protein kinase IG)
- Camkk1 (calcium/calmodulin-dependent protein kinase kinase 1)
- Camk1 (calcium/calmodulin-dependent protein kinase I)
